decreased rhombomere 6 size
Mus musculus, Mouse Genome Informatics, Mammalian Phenotype annotations of single-gene genotypes

reduced size of the sixth transiently divided segment of the developing rhombencephalon; rhombomeres are lineage restricted, express different genes from one another, and adopt different developmental fates; rhombomeres are numbered in caudal to rostral order

Identifier: MP:0012805
Synonyms: reduced rhombomere 6 size
Parent terms: is a abnormal rhombomere 6 morphology

Genes whose perturbation gives this phenotype (1):
- Egr2 (early growth response 2): Egr2<tm1Pch>/Egr2<tm1Pch> PMID:9102308
